Organism: Mus musculus
Source: miEAA, miRBase Pubmed precursor

microRNAs (17):
mmu-mir-1892, mmu-mir-1893, mmu-mir-1894, mmu-mir-1895, mmu-mir-1896, mmu-mir-1897, mmu-mir-1898, mmu-mir-1899, mmu-mir-1900, mmu-mir-1901, mmu-mir-1902, mmu-mir-1903, mmu-mir-1904, mmu-mir-1905, mmu-mir-1906-1, mmu-mir-1906-2, mmu-mir-1907

microRNA set: 18492288
